# lung cancer

Organism: Rattus norvegicus
Source: Alliance of Genome Resources disease annotations
Further genes annotated only to more specific terms: 340
Evidence codes: IAGP association of genotype and phenotype; IEA electronic annotation; IEP expression pattern; IMP mutant phenotype

A respiratory system cancer that is located in the lung.

Associated genes (176):
- Ace: implicated via orthology, IEA based on ACE (Hsa)
- Acsl3: marker via orthology, IEA based on ACSL3 (Hsa)
- Adam28: implicated via orthology, IEA based on ADAM28 (Hsa)
- Alx4 (ALX homeobox 4): implicated via orthology, IEA based on ALX4 (Hsa)
- Arid2: implicated via orthology, IEA based on ARID2 (Hsa)
- Atr: implicated via orthology, IEA based on ATR (Hsa)
- Axin1: implicated via orthology, IEA based on AXIN1 (Hsa) | marker via orthology, IEA based on AXIN1 (Hsa)
- Axin2 (axin 2): implicated via orthology, IEA based on AXIN2 (Hsa)
- Azgp1: implicated via orthology, IEA based on AZGP1 (Hsa)
- Braf: implicated via orthology, IEA based on BRAF (Hsa)
- Ca12: implicated via orthology, IEA based on CA12 (Hsa) | marker via orthology, IEA based on CA12 (Hsa)
- Calr: marker via orthology, IEA based on CALR (Hsa)
- Casp8: implicated via orthology, IEA based on CASP8 (Hsa)
- Cblb: implicated via orthology, IEA based on CBLB (Hsa)
- Ccdc116: implicated via orthology, IEA based on CCDC116 (Hsa)
- Ccl22: marker via orthology, IEA based on CCL22 (Hsa)
- Ccng1 (cyclin G1): marker via orthology, IEA based on CCNG1 (Hsa)
- Cdkn1b: marker, IEP PMID:20512841
- Cdkn1c: marker, IEP PMID:20512841 | implicated, IAGP PMID:20512841
- Cftr (CF transmembrane conductance regulator): implicated via orthology, IEA based on CFTR (Hsa)
- Chd4: implicated via orthology, IEA based on CHD4 (Hsa)
- Chrna3: implicated via orthology, IEA based on CHRNA3 (Hsa)
- Chrna5: implicated via orthology, IEA based on CHRNA5 (Hsa)
- Chrna7: implicated via orthology, IEA based on CHRNA7 (Hsa)
- Chrnb4 (cholinergic receptor nicotinic beta 4 subunit): implicated via orthology, IEA based on CHRNB4 (Hsa)
- Cks1b: implicated via orthology, IEA based on CKS1 (Sce)
- Cks1l: implicated via orthology, IEA based on CKS1 (Sce)
- Cks2l1: implicated via orthology, IEA based on CKS1 (Sce)
- Clptm1l: implicated via orthology, IEA based on CLPTM1L (Hsa)
- Col10a1: implicated via orthology, IEA based on COL10A1 (Hsa)
- Col6a5: implicated via orthology, IEA based on COL6A5 (Hsa)
- Comt: implicated via orthology, IEA based on COMT (Hsa)
- Csf1r: marker via orthology, IEA based on CSF1R (Hsa) | implicated via orthology, IEA based on CSF1R (Hsa)
- Ctnnb1: marker via orthology, IEA based on CTNNB1 (Hsa)
- Cttn: implicated via orthology, IEA based on CTTN (Hsa)
- Cxcr4: marker via orthology, IEA based on CXCR4 (Hsa)
- Cyp1a1: implicated via orthology, IEA based on CYP1A1 (Hsa)
- Cyp24a1: marker via orthology, IEA based on CYP24A1 (Hsa) | implicated via orthology, IEA based on CYP24A1 (Hsa)
- Cyp2a3: implicated via orthology, IEA based on CYP2A6 (Hsa)
- Dab2ip: implicated via orthology, IEA based on DAB2IP (Hsa)
- Dagla: implicated via orthology, IEA based on DAGLA (Hsa)
- Ddr2: implicated via orthology, IEA based on DDR2 (Hsa)
- Dnmt1: marker via orthology, IEA based on DNMT1 (Hsa)
- Dnmt3a: marker via orthology, IEA based on DNMT3A (Hsa)
- Dnmt3b: marker via orthology, IEA based on DNMT3B (Hsa)
- Dvl3: implicated via orthology, IEA based on DVL3 (Hsa)
- Egfr: implicated via orthology, IEA based on EGFR (Hsa)
- Erbb2: implicated via orthology, IEA based on ERBB2 (Hsa)
- Ercc5: marker via orthology, IEA based on ERCC5 (Hsa)
- Ercc6: implicated via orthology, IEA based on ERCC6 (Hsa)
- Esco2: marker via orthology, IEA based on ESCO2 (Hsa)
- Esco2-ps2: marker via orthology, IEA based on ESCO2 (Hsa)
- Ezh2: implicated via orthology, IEA based on EZH2 (Hsa)
- Faslg: implicated via orthology, IEA based on FASLG (Hsa)
- Fasn: marker via orthology, IEA based on FASN (Hsa)
- Fgf9: implicated via orthology, IEA based on Fgf9 (Mmu)
- Fgfr2: implicated via orthology, IEA based on FGFR2 (Hsa)
- Fosl2: implicated via orthology, IEA based on FOSL2 (Hsa)
- Foxa1: implicated via orthology, IEA based on FOXA1 (Hsa)
- Foxm1: implicated via orthology, IEA based on Foxm1 (Mmu)
- Fut7: marker via orthology, IEA based on FUT7 (Hsa)
- Gata1: marker via orthology, IEA based on GATA1 (Hsa)
- Gc: marker via orthology, IEA based on GC (Hsa)
- Gpx1: implicated via orthology, IEA based on GPX1 (Hsa)
- Gpx3: marker via orthology, IEA based on GPX3 (Hsa)
- Gstm1: implicated via orthology, IEA based on GSTM1 (Hsa)
- Gstm2: implicated via orthology, IEA based on GSTM1 (Hsa)
- Gstt1: implicated via orthology, IEA based on GSTT1 (Hsa)
- Hbb-b1: marker via orthology, IEA based on HBB (Hsa)
- Hbb-bt: marker via orthology, IEA based on HBB (Hsa)
- Hbbl1: marker via orthology, IEA based on HBB (Hsa)
- Hilpda: implicated via orthology, IEA based on HILPDA (Hsa)
- Hnrnpl: implicated via orthology, IEA based on HNRNPL (Hsa)
- Hp: marker, IEP PMID:19794824
- Hs3st2 (heparan sulfate-glucosamine 3-sulfotransferase 2): implicated via orthology, IEA based on HS3ST2 (Hsa)
- Idh2: implicated via orthology, IEA based on IDH2 (Hsa)
- Igf1r: implicated via orthology, IEA based on IGF1R (Hsa)
- Il1r2: implicated via orthology, IEA based on IL1R2 (Hsa)
- Iqsec1 (IQ motif and Sec7 domain ArfGEF 1): implicated via orthology, IEA based on IQSEC1 (Hsa)
- Ireb2: implicated via orthology, IEA based on IREB2 (Hsa)
- Irf1: implicated via orthology, IEA based on IRF1 (Hsa)
- Irs4: implicated via orthology, IEA based on IRS4 (Hsa)
- Itgav: implicated via orthology, IEA based on ITGAV (Hsa)
- Kdm4a: marker via orthology, IEA based on KDM4A (Hsa)
- Kdm4b: marker via orthology, IEA based on KDM4B (Hsa)
- Kif11: implicated via orthology, IEA based on CIN8 (Sce)
- Kras: implicated via orthology, IEA based on KRAS (Hsa), Kras (Mmu) | marker via orthology, IEA based on KRAS (Hsa)
- LOC120102505: implicated via orthology, IEA based on CKS1 (Sce)
- Lrp1b: implicated via orthology, IEA based on LRP1B (Hsa)
- Map2k4: implicated via orthology, IEA based on MAP2K4 (Hsa)
- Map3k8: implicated via orthology, IEA based on MAP3K8 (Hsa)
- Mat2a: implicated via orthology, IEA based on MAT2A (Hsa)
- Mat2al1: implicated via orthology, IEA based on MAT2A (Hsa)
- Mbd1: implicated via orthology, IEA based on MBD1 (Hsa)
- Mbd4 (methyl-CpG binding domain 4 DNA glycosylase): implicated via orthology, IEA based on MBD4 (Hsa)
- Mbl2: implicated via orthology, IEA based on MBL2 (Hsa)
- Mcl1: implicated via orthology, IEA based on MCL1 (Hsa)
- Mef2d: marker via orthology, IEA based on MEF2D (Hsa)
- Mir122: marker via orthology, IEA based on MIR122 (Hsa)
- Mir136: implicated via orthology, IEA based on MIR136 (Hsa)
- Mir152: marker via orthology, IEA based on MIR152 (Hsa)
- Mir193a: implicated via orthology, IEA based on MIR193A (Hsa)
- Mir21: marker via orthology, IEA based on MIR21 (Hsa)
- Mir222: implicated via orthology, IEA based on MIR222 (Hsa)
- Mir31 (microRNA 31): marker via orthology, IEA based on MIR31 (Hsa)
- Mir423: implicated via orthology, IEA based on MIR423 (Hsa)
- Mir494: implicated via orthology, IEA based on MIR494 (Hsa)
- Mirlet7bhg: implicated via orthology, IEA based on MIRLET7BHG (Hsa)
- Mki67: marker via orthology, IEA based on MKI67 (Hsa)
- Mlh1: implicated via orthology, IEA based on MLH1 (Hsa)
- Mmp1: implicated via orthology, IEA based on MMP1 (Hsa)
- Mmp1b: implicated via orthology, IEA based on MMP1 (Hsa)
- Mmp3: marker via orthology, IEA based on MMP3 (Hsa)
- Mpo: implicated via orthology, IEA based on MPO (Hsa)
- Mpzl3: implicated via orthology, IEA based on MPZL3 (Hsa)
- Msh2: implicated via orthology, IEA based on MSH2 (Hsa)
- Myc: marker via orthology, IEA based on MYC (Hsa)
- Myd88: implicated via orthology, IEA based on MYD88 (Hsa)
- Nat1 (N-acetyltransferase 1): implicated via orthology, IEA based on NAT2 (Hsa)
- Nat2: implicated via orthology, IEA based on NAT2 (Hsa)
- Nat3: implicated via orthology, IEA based on NAT2 (Hsa)
- Ncoa6: implicated via orthology, IEA based on NCOA6 (Hsa)
- Nf2 (NF2, moesin-ezrin-radixin like (MERLIN) tumor suppressor): implicated via orthology, IEA based on NF2 (Hsa)
- Nfkb1: marker via orthology, IEA based on NFKB1 (Hsa)
- Nfkbia: implicated via orthology, IEA based on NFKBIA (Hsa)
- Nod2: implicated via orthology, IEA based on NOD2 (Hsa)
- Nos2: implicated via orthology, IEA based on NOS2 (Hsa)
- Pagr1: implicated via orthology, IEA based on PAGR1 (Hsa)
- Pik3ca: implicated via orthology, IEA based on PIK3CA (Hsa)
- Pole (DNA polymerase epsilon, catalytic subunit): implicated via orthology, IEA based on POL2 (Sce); IEA based on POLE (Hsa)
- Pot1: implicated via orthology, IEA based on POT1 (Hsa)
- Pot1b: implicated via orthology, IEA based on POT1 (Hsa)
- Ppp2r1b: implicated via orthology, IEA based on PPP2R1B (Hsa)
- Prdm1: marker via orthology, IEA based on PRDM1 (Hsa)
- Prkn: implicated via orthology, IEA based on PRKN (Hsa)
- Ptgs2: implicated, IMP PMID:21303331
- Ptpn11: implicated via orthology, IEA based on PTPN11 (Hsa)
- Rac1: implicated via orthology, IEA based on RAC1 (Hsa)
- Rad52: implicated via orthology, IEA based on RAD52 (Hsa)
- Rbm10 (RNA binding motif protein 10): implicated via orthology, IEA based on RBM10 (Hsa)
- Recql: implicated via orthology, IEA based on RECQL (Hsa)
- Rictor: implicated via orthology, IEA based on RICTOR (Hsa)
- Rnaset2: implicated via orthology, IEA based on RNASET2 (Hsa)
- Rnaset2-ps1: implicated via orthology, IEA based on RNASET2 (Hsa)
- Robo1: implicated via orthology, IEA based on Robo1 (Mmu)
- Rtel1: implicated via orthology, IEA based on RTEL1 (Hsa)
- Setdb1: implicated via orthology, IEA based on SETDB1 (Hsa)
- Sf3b4: implicated via orthology, IEA based on SF3B4 (Hsa)
- Sftpb: marker via orthology, IEA based on SFTPB (Hsa)
- Shox2: implicated via orthology, IEA based on SHOX2 (Hsa)
- Slc22a18: implicated via orthology, IEA based on SLC67A1 (Hsa)
- Slco1b2: marker via orthology, IEA based on SLCO1B3 (Hsa)
- Sod2 (superoxide dismutase 2): implicated via orthology, IEA based on SOD2 (Hsa)
- Sox30: implicated via orthology, IEA based on SOX30 (Hsa)
- Sox9: implicated via orthology, IEA based on SOX9 (Hsa) | marker via orthology, IEA based on SOX9 (Hsa)
- Src (SRC proto-oncogene, non-receptor tyrosine kinase): implicated via orthology, IEA based on SRC (Hsa)
- Srsf6: marker via orthology, IEA based on SRSF6 (Hsa)
- Stim1: implicated via orthology, IEA based on STIM1 (Hsa)
- Sult1a1: implicated via orthology, IEA based on SULT1A1 (Hsa)
- Tert: marker via orthology, IEA based on TERT (Hsa)
- Tes: implicated via orthology, IEA based on TES (Hsa)
- Tesl: implicated via orthology, IEA based on TES (Hsa)
- Tesl1: implicated via orthology, IEA based on TES (Hsa)
- Tesl2 (testin LIM domain protein like 2): implicated via orthology, IEA based on TES (Hsa)
- Tnc: marker via orthology, IEA based on TNC (Hsa)
- Tp63: implicated via orthology, IEA based on TP63 (Hsa)
- Tp73: implicated via orthology, IEA based on TP73 (Hsa)
- Tpr: implicated via orthology, IEA based on MLP1 (Sce), MLP2 (Sce)
- Trit1: implicated via orthology, IEA based on MOD5 (Sce)
- Trpc4: implicated via orthology, IEA based on TRPC4 (Hsa)
- Trpc7: implicated via orthology, IEA based on TRPC7 (Hsa)
- Ttr: marker via orthology, IEA based on TTR (Hsa)
- Wt1: marker via orthology, IEA based on WT1 (Hsa)
- Xpc: implicated via orthology, IEA based on Xpc (Mmu); IEA based on XPC (Hsa)
- Xrcc1: implicated via orthology, IEA based on XRCC1 (Hsa)
- Xrn2: implicated via orthology, IEA based on XRN2 (Hsa)

Identifier: DOID:1324
Synonyms: cancer of lung; cancer of the lung; lung cancers; MAP3K8-RELATED CONDITION; PPP2R1B-RELATED CONDITION; pulmonary cancer
Parent terms: is a respiratory system cancer; is a Lung Neoplasms
Child terms with annotated genes: bronchus cancer (413); lung carcinoma (430); pulmonary blastoma (3); adenosquamous lung carcinoma (1); pulmonary neuroendocrine tumor (3)
